# rhodopsin kinase activity (GO:0050254)

Organism: Homo sapiens
Source: miEAA, GO Annotations indirect mature

microRNAs (87):
- hsa-miR-4722-3p
- hsa-miR-17-5p
- hsa-miR-4437
- hsa-miR-4755-3p
- hsa-miR-302e
- hsa-miR-20b-5p
- hsa-miR-384
- hsa-miR-19b-3p
- hsa-miR-4722-5p
- hsa-miR-24-3p
- hsa-miR-373-3p
- hsa-miR-548c-3p
- hsa-miR-520e-3p
- hsa-miR-520d-3p
- hsa-miR-519d-3p
- hsa-miR-4684-5p
- hsa-miR-548ar-3p
- hsa-miR-548e-3p
- hsa-miR-6747-3p
- hsa-miR-6858-3p
- hsa-miR-873-5p
- hsa-miR-5009-3p
- hsa-miR-6823-5p
- hsa-miR-4531
- hsa-miR-4685-5p
- hsa-miR-4434
- hsa-miR-6837-5p
- hsa-miR-106a-5p
- hsa-miR-148a-5p
- hsa-miR-302b-3p
- hsa-miR-5584-3p
- hsa-miR-5582-3p
- hsa-miR-512-3p
- hsa-miR-3124-3p
- hsa-miR-6807-5p
- hsa-miR-3685
- hsa-miR-2116-3p
- hsa-miR-6511b-5p
- hsa-miR-4705
- hsa-miR-6781-5p
- hsa-miR-6776-5p
- hsa-miR-7977
- hsa-miR-2467-5p
- hsa-miR-4516
- hsa-miR-302d-3p
- hsa-miR-372-3p
- hsa-miR-6811-5p
- hsa-miR-520b-3p
- hsa-miR-143-5p
- hsa-miR-4673
- hsa-miR-1976
- hsa-miR-219b-3p
- hsa-miR-340-3p
- hsa-miR-20a-5p
- hsa-miR-6128
- hsa-miR-4802-3p
- hsa-miR-122-3p
- hsa-miR-4645-5p
- hsa-miR-520a-3p
- hsa-miR-1287-5p
- hsa-miR-4695-5p
- hsa-miR-526b-3p
- hsa-miR-4676-5p
- hsa-miR-302a-3p
- hsa-miR-93-5p
- hsa-miR-548a-3p
- hsa-miR-7113-5p
- hsa-miR-6771-3p
- hsa-miR-7106-3p
- hsa-miR-6499-3p
- hsa-miR-1286
- hsa-miR-548az-3p
- hsa-miR-548f-3p
- hsa-miR-302c-3p
- hsa-miR-106b-5p
- hsa-miR-6727-3p
- hsa-miR-575
- hsa-miR-4662a-5p
- hsa-miR-5587-5p
- hsa-miR-6827-3p
- hsa-miR-4284
- hsa-miR-3135b
- hsa-miR-5703
- hsa-miR-520c-3p
- hsa-miR-6778-3p
- hsa-miR-5693
- hsa-miR-4279
